Organism: Bos taurus
Source: Gene Ontology annotations
Aspect: molecular function
Evidence codes: IEA electronic annotation

Genes annotated directly (1):
- ID3 (inhibitor of DNA binding 3): enables, IEA

GO term: leptomycin B binding
Binding to leptomycin B.
Identifier: GO:1901707
Parent terms: is a fatty acid binding; is a heterocyclic compound binding
